Organism: Homo sapiens
Source: Enrichr library PFOCR Pathways 2023
Set type: genes read from a pathway figure of a published paper
Resource: https://pfocr.wikipathways.org/

Genes (13):
- APC (APC regulator of Wnt signaling pathway)
- AQP7 (aquaporin 7)
- CPT2 (carnitine palmitoyltransferase 2)
- FABP1 (fatty acid binding protein 1)
- FABP3 (fatty acid binding protein 3)
- ILK (integrin linked kinase)
- LPL (lipoprotein lipase)
- MMP1 (matrix metallopeptidase 1)
- MMP1A
- PLTP (phospholipid transfer protein)
- PPARA (peroxisome proliferator activated receptor alpha)
- UBC (ubiquitin C)
- UCP1 (uncoupling protein 1)

Gene list: PMC4940079 F7
Study: PMC4940079
